Organism: Caenorhabditis elegans
Source: WormEnrichr library GO Biological Process 2018
Set type: genes annotated to a Gene Ontology biological process

Genes (73):
- axl-1 (Axin-like protein 1)
- bug-1 (EGF-like domain-containing protein)
- cam-1 (Tyrosine-protein kinase receptor cam-1)
- cdh-4 (Cadherin-4)
- ced-10 (Ras-related protein ced-10)
- ceh-17 (Homeobox protein ceh-17)
- cle-1 (Collagen alpha-1(XVIII) chain;Endostatin domain-containing protein;Fibronectin type-III domain-containing protein)
- clec-38 (C-type lectin domain-containing protein 38)
- crml-1 (CARMIL pleckstrin homology domain-containing protein)
- cwn-2 (Protein Wnt-2)
- ddr-1 (Discoidin domain-containing receptor A)
- dgn-1 (Dystroglycan 1)
- efn-2 (Ephrin RBD domain-containing protein)
- efn-3 (Ephrin RBD domain-containing protein)
- efn-4 (Ephrin-4)
- egl-46 (Transcription factor egl-46)
- enu-3.1 (ENhancer of Uncoordination)
- enu-3.2 (ENhancer of Uncoordination)
- enu-3.3 (ENhancer of Uncoordination)
- enu-3.4 (pseudo)
- enu-3.5 (ENhancer of Uncoordination)
- enu-3.6 (ENhancer of Uncoordination)
- fln-1 (Calponin-homology (CH) domain-containing protein;FiLamiN (actin binding protein) homolog)
- fmi-1 (Cadherin EGF LAG seven-pass G-type receptor fmi-1)
- gex-2 (Cytoplasmic FMR1-interacting protein homolog)
- klp-20 (Kinesin-like protein klp-20)
- lad-2 (Ig-like domain-containing protein;Neuroglian)
- lin-17 (Frizzled-4)
- lrk-1 (Leucine-rich repeat serine/threonine-protein kinase 1)
- mab-20 (Semaphorin-2A)
- madd-2 (E3 ubiquitin-protein ligase TRIM9)
- madd-4 (Protein madd-4)
- mau-2 (Maternal uncoordinated protein 2)
- mig-15 (Serine/threonine-protein kinase mig-15)
- mig-2 (Ras-related C3 botulinum toxin substrate 1;Signal recognition particle protein)
- nid-1 (Nidogen)
- pink-1 (Serine/threonine-protein kinase pink-1, mitochondrial)
- plx-1 (Sema domain-containing protein)
- plx-2 (Plexin-2)
- pry-1 (Axin-like protein pry-1)
- ptp-3 (Tyrosine-protein phosphatase Lar-like;protein-tyrosine-phosphatase)
- pxn-2 (Peroxidasin homolog pxn-2)
- rac-2 (Ras-related protein rac-2)
- rack-1 (Small ribosomal subunit protein RACK1)
- rig-6 (Contactin rig-6)
- rin-1 (Protein kinase domain-containing protein;Protein sprint;Rab-GAP TBC domain-containing protein;SH2 domain-containing protein;TLDc domain-containing protein;VPS9 domain-containing protein)
- rpm-1 (E3 ubiquitin-protein ligase rpm-1)
- sad-1 (Serine/threonine kinase SAD-1)
- sax-3 (Protein sax-3)
- seu-1 (Protein seu-1)
- slt-1 (Slit homolog 1 protein)
- sop-2 (Polycomb protein sop-2;SAM domain-containing protein)
- sor-3 (Sop-2-related protein 3)
- spon-1 (Spondin-1)
- src-1 (Tyrosine protein-kinase src-1)
- ten-1 (EGF-like domain-containing protein;Teneurin-1;Tox-GHH domain-containing protein)
- unc-116 (Kinesin heavy chain)
- unc-129 (BMP-like protein unc-129)
- unc-130 (Forkhead box protein unc-130)
- unc-30 (Homeobox domain-containing protein;Homeobox protein unc-30)
- unc-33 (Amidohydrolase-related domain-containing protein;Protein unc-33)
- unc-34 (VASP tetramerization domain-containing protein;VASP_tetra domain-containing protein;WH1 domain-containing protein)
- unc-40 (Netrin receptor unc-40)
- unc-44 (AO66 ankyrin;Ankyrin-2;Trans-sialidase;UNC-44;ZU5 domain-containing protein)
- unc-5 (Netrin receptor unc-5)
- unc-51 (Serine/threonine-protein kinase unc-51)
- unc-53 (Adapter protein unc-53;Calponin-homology (CH) domain-containing protein)
- unc-6 (Netrin unc-6)
- vab-1 (Ephrin receptor 1)
- vab-2 (Ephrin RBD domain-containing protein)
- vab-8 (Kinesin-like protein vab-8)
- wve-1 (WH2 domain-containing protein;Wiskott-Aldrich syndrome protein family member)
- zag-1 (Zinc finger E-box-binding homeobox protein zag-1)

Gene list: axon guidance (GO:0007411)
